A172 CENTRAL NERVOUS SYSTEM TenPx24
Homo sapiens, Enrichr library CCLE Proteomics 2020

Set type: proteins with high abundance in a cell line or tissue by mass spectrometry
Resource: https://portals.broadinstitute.org/ccle

Genes (644):
A2M, ABCA2, ABCC4, ABHD17B, ACBD6, ACOT9, ACTB, ACTR10, ACTR1A, ADAM17, ADAM9, ADH5, AHNAK2, AIDA, AIFM2, AKAP10, ALDH7A1, ALPK3, AMDHD2, AMN1, AMPH, ANKIB1, ANKRD10, ANKRD16, ANKRD31,
AP2A1, AP2B1, AP2M1, AP2S1, AP3D1, AP3M1, AP3S1, APBA2, APBB2, APH1A, APLP1, APOB, APP, APPL2, ARHGAP1, ARHGAP18, ARHGAP23, ARHGEF40, ARID5A, ARL15, ARL8A, ARV1, AS3MT, ATG101, ATG13,
ATG14, ATG9A, ATL1, ATP13A3, BAG3, BCAP31, BCDIN3D, BCL2L1, BHLHE22, BLMH, BMPR1A, BRI3, BSCL2, BTBD2, BTG3, BTN3A2, C1RL, C4A, C5, C5orf15, CACUL1, CADM4, CALCOCO2, CAMKK1, CAMLG,
CAMSAP2, CAPN2, CARD10, CARD11, CARM1, CAVIN2, CBLB, CCDC22, CCDC80, CCDC9B, CCN3, CCNH, CCSER2, CCZ1, CD151, CD276, CD81, CD99, CD99L2, CDC23, CDC42BPA, CDH2, CDH4, CDIPT, CDK18,
CDKN2D, CDS2, CEP15, CEP55, CERS2, CFAP100, CFAP20, CFAP410, CFAP45, CHMP3, CHMP7, CIBAR1, CKAP4, CKAP5, CLCN3, CLCN5, CLIP2, CLN3, CNIH4, CNPY4, CNTNAP1, COL1A2, COL2A1, COL3A1, COL4A1,
COL4A5, COL5A1, COL5A2, COL8A1, COMMD1, COMMD2, COMMD7, COMMD9, COPS3, CPA4, CPPED1, CRADD, CRIM1, CRMP1, CSPG4, CTSB, CYBRD1, CYP11A1, CYP4X1, CYRIA, CYSTM1, DAB2, DAPK1, DAPK3, DBN1,
DCAF4, DCAF8L2, DCBLD2, DCLK2, DCTN1, DCTN3, DCTN4, DCUN1D3, DDB2, DDHD2, DDO, DDR2, DENND10, DENND2B, DENND3, DESI2, DHX29, DHX57, DIP2C, DIRAS2, DKK3, DLG1, DLGAP4, DNAH5, DNAJC13,
DNAL1, DNER, DPM1, DPY19L1, DPYSL3, DPYSL4, DTX2, ECD, ECM1, EDIL3, EFCAB7, EFEMP2, EID1, EID2, EIF2AK3, EIF3L, EIF3M, ELP3, EMD, ENOX2, EPHA5, EPN1, EPS15L1, ERAP2, ETV1,
EVI5, EXOC4, EXT2, FADS3, FAM219A, FAM3A, FBN1, FBXL18, FER1L5, FGF2, FHIP2A, FILIP1L, FKBP9, FLCN, FLNA, FMNL2, FMNL3, FSTL1, FSTL3, FTH1, GABARAPL1, GALNT2, GBA1, GBF1, GET1,
GET3, GET4, GHITM, GIPC1, GLG1, GLMP, GLT8D1, GLYATL2, GNA11, GNPDA1, GNPDA2, GOLGA1, GOLM2, GOLPH3L, GPC1, GPNMB, GPR108, GPS1, GPSM1, GTF2H3, GULP1, HABP4, HAPSTR1, HBZ, HDAC8,
HECW1, HGS, HIF1AN, HKDC1, HOOK3, HSDL1, HSPA12A, HSPB2, HSPB8, HSPBP1, IDS, IDUA, IFIH1, IFIT5, IFT38, IFT56, IFT57, IGF2R, IGFLR1, IGHG3, INF2, IPO13, IQGAP3, ITGA3, ITGB1,
ITIH3, ITIH4, ITPR3, ITSN1, JAM3, KATNAL1, KDELR3, KIF1C, KIF3A, KIF3C, KIF5C, KIFAP3, KIFBP, KIRREL1, LAMA4, LAMB1, LANCL1, LATS2, LDLR, LIFR, LIMK1, LIPA, LMLN, LOX, LOXL1,
LOXL2, LPGAT1, LPIN1, LRP1, LRP8, LRRC15, LRRC17, MAN1B1, MAN2A1, MAP1A, MAP1LC3A, MAP1LC3B2, MAPRE3, MARCHF5, MARVELD1, MAST2, MB21D2, MBOAT7, MBTD1, MDFIC, MEIS2, METTL5, MFGE8, MFN1, MFSD1,
MFSD6, MIB1, MICA, MICU2, MMADHC, MME, MOB3A, MOCS2, MON1B, MOSPD2, MPP3, MSTO1, MT-ND5, MTCH2, MTM1, MTMR10, MTMR4, MTMR9, MTSS2, MVP, MXRA7, MYCL, MYLK, NACAD, NAGK,
NAGPA, NAIP, NAT14, NAV3, NBR1, NCKAP1, NCOA4, NCSTN, NEFL, NEK6, NEK7, NFASC, NFE2L3, NIBAN2, NKIRAS1, NME7, NPC1, NPLOC4, NRP1, NUDCD3, NUMBL, OGA, OLFM1, OLFML2A, OPTN,
ORC5, ORMDL3, OSBPL11, OSER1, P4HA2, PARD3B, PARP4, PARVA, PARVB, PBXIP1, PCDHA13, PCDHGB2, PCDHGC3, PCYT1A, PDE1C, PDGFRB, PFKFB2, PGM2L1, PHLDA3, PHLDB1, PI4K2A, PID1, PIEZO1, PIF1, PIGT,
PIM1, PIP4K2A, PIP4P2, PITPNM2, PKD2, PKM, PLAT, PLCD3, PLD3, PLEKHA3, PLEKHB2, PLPP2, PLXNA1, PMS2CL, PNMA1, PODXL, POLM, POSTN, PPME1, PPOX, PPP1R3A, PPP2R3C, PRDM8, PRKACA, PRKACG,
PRMT3, PRXL2C, PSMC2, PSMC5, PSMD1, PSMD11, PSMD12, PSMD13, PSMD14, PSMD2, PSMD3, PSMD6, PSMD7, PSMD8, PSME4, PTN, PTTG1IP, PTX3, PXDN, PZP, QSOX2, RAB14, RAB30, RAB5C, RAB9A,
RAB9B, RABGAP1, RAD18, RANBP3, RASSF4, RELT, RETREG2, RETREG3, RETSAT, REX1BD, RHBDD2, RHBDF1, RHOQ, RIC8A, RIMKLB, RIMS2, RND3, RNF11, RNF14, RNF167, RNF187, RPL10A, RPL13, RPL13A, RPL27,
RPL37A, RPS24, RPS26, RPS6KC1, RPS8, RPS9, RRAGA, RRAGB, RTL8C, RTN4, RUFY2, S100A3, SAC3D1, SARDH, SAT2, SCAMP3, SCAMP4, SDCBP, SEC31A, SEMA3C, SEMA5A, SEPTIN10, SERINC1, SERPINC1, SERPINE1,
SERPINE2, SERPINF2, SFR1, SFT2D2, SH2B2, SH2D2A, SH3BP2, SH3BP5, SH3GL1, SH3PXD2A, SHC4, SHOX2, SIL1, SLC19A1, SLC20A1, SLC23A2, SLC25A25, SLC30A5, SLC35B2, SLC35F6, SLC38A7, SLC39A3, SLC49A4, SLIT2, SMPD1,
SNAP47, SNAPC3, SNAPC5, SNX17, SNX21, SNX4, SNX8, SORBS2, SORBS3, SPA17, SPARC, SPART, SPDL1, SPG21, SPNS1, SPPL2B, SPRYD7, SPTAN1, SPTBN4, SQSTM1, SSX5, STAM, STAMBPL1, STEAP3, STK16,
STK17A, SULT1A1, SURF4, SV2A, TAX1BP1, TBC1D14, TBC1D17, TBC1D2, TCAF1, TCEAL9, TCF7, TEN1, TENM3, TESMIN, TGFB1I1, TGFB2, TGFBR2, THBS2, THBS3, THOP1, THY1, TLE4, TLE5, TMBIM1, TMEM106B,
TMEM115, TMEM127, TMEM132A, TMEM185B, TMEM192, TMEM59, TMEM9, TMEM9B, TNFRSF10B, TNFRSF12A, TNRC6A, TOX, TPGS1, TPRG1L, TPST2, TRAM2, TRAPPC2, TRAPPC5, TRIM15, TRIM16, TRIM32, TRIM47, TRIM67, TSPAN4, TSPOAP1,
TSR3, TTYH3, TUB, TUBA3C, TUBB4A, TUSC3, TXNDC9, TYW1, UAP1L1, UBTD1, UBXN6, UNC119, UNC5C, USP40, VAMP3, VAMP5, VAMP7, VAT1, VMA21, VPS26A, VPS28, VPS35, VPS37A, VPS41, VPS45,
WASHC3, WASHC4, WASHC5, WWC2, XXYLT1, YAE1, YIPF3, YIPF5, YWHAQ, ZBTB20, ZC3H7B, ZDHHC13, ZFYVE1, ZMYND19, ZNF358, ZNF397, ZNF791, ZNF888, ZNF91
